myoblast fusion (GO:0007520)
Homo sapiens, miEAA, GO Annotations indirect mature

microRNAs (189):
hsa-let-7b-5p, hsa-miR-1-3p, hsa-miR-106a-5p, hsa-miR-106b-5p, hsa-miR-1185-5p, hsa-miR-1224-5p, hsa-miR-1226-5p, hsa-miR-1233-3p, hsa-miR-1238-3p, hsa-miR-124-3p, hsa-miR-1268a, hsa-miR-1268b, hsa-miR-127-5p, hsa-miR-128-3p, hsa-miR-1283, hsa-miR-129-5p, hsa-miR-1299, hsa-miR-1304-5p, hsa-miR-130b-3p, hsa-miR-134-5p, hsa-miR-135b-5p, hsa-miR-137-3p, hsa-miR-143-3p, hsa-miR-146a-5p, hsa-miR-147a,
hsa-miR-155-3p, hsa-miR-155-5p, hsa-miR-16-5p, hsa-miR-17-5p, hsa-miR-183-3p, hsa-miR-183-5p, hsa-miR-186-5p, hsa-miR-1910-5p, hsa-miR-1911-3p, hsa-miR-192-5p, hsa-miR-200b-3p, hsa-miR-200c-3p, hsa-miR-208a-5p, hsa-miR-208b-5p, hsa-miR-20a-5p, hsa-miR-20b-5p, hsa-miR-21-5p, hsa-miR-2114-5p, hsa-miR-215-5p, hsa-miR-216a-3p, hsa-miR-218-5p, hsa-miR-221-5p, hsa-miR-222-3p, hsa-miR-223-3p, hsa-miR-2467-3p,
hsa-miR-25-3p, hsa-miR-25-5p, hsa-miR-26b-5p, hsa-miR-27a-3p, hsa-miR-27b-3p, hsa-miR-296-3p, hsa-miR-29a-3p, hsa-miR-29b-3p, hsa-miR-29c-3p, hsa-miR-30b-3p, hsa-miR-30d-3p, hsa-miR-31-5p, hsa-miR-3148, hsa-miR-335-5p, hsa-miR-339-5p, hsa-miR-33a-5p, hsa-miR-33b-5p, hsa-miR-34a-5p, hsa-miR-3529-3p, hsa-miR-3605-5p, hsa-miR-3609, hsa-miR-3616-3p, hsa-miR-3622a-5p, hsa-miR-3622b-5p, hsa-miR-3679-5p,
hsa-miR-3681-3p, hsa-miR-3685, hsa-miR-375-3p, hsa-miR-377-5p, hsa-miR-384, hsa-miR-3910, hsa-miR-3911, hsa-miR-3915, hsa-miR-3937, hsa-miR-4257, hsa-miR-4269, hsa-miR-4290, hsa-miR-4292, hsa-miR-4308, hsa-miR-4328, hsa-miR-4436b-3p, hsa-miR-4452, hsa-miR-4455, hsa-miR-4490, hsa-miR-4493, hsa-miR-4511, hsa-miR-4521, hsa-miR-4540, hsa-miR-455-3p, hsa-miR-4632-5p,
hsa-miR-4635, hsa-miR-4645-5p, hsa-miR-4673, hsa-miR-4687-5p, hsa-miR-4689, hsa-miR-4697-3p, hsa-miR-4708-5p, hsa-miR-4710, hsa-miR-4719, hsa-miR-4720-5p, hsa-miR-4721, hsa-miR-4762-5p, hsa-miR-4770, hsa-miR-4774-5p, hsa-miR-4782-5p, hsa-miR-4796-3p, hsa-miR-4799-3p, hsa-miR-505-3p, hsa-miR-508-5p, hsa-miR-513b-3p, hsa-miR-516b-5p, hsa-miR-519d-3p, hsa-miR-520a-5p, hsa-miR-525-5p, hsa-miR-526b-3p,
hsa-miR-542-3p, hsa-miR-548ac, hsa-miR-548ae-3p, hsa-miR-548ah-3p, hsa-miR-548ah-5p, hsa-miR-548aj-3p, hsa-miR-548am-3p, hsa-miR-548aq-3p, hsa-miR-548at-5p, hsa-miR-548az-5p, hsa-miR-548bb-3p, hsa-miR-548d-3p, hsa-miR-548h-3p, hsa-miR-548j-3p, hsa-miR-548n, hsa-miR-548t-5p, hsa-miR-548x-3p, hsa-miR-548z, hsa-miR-5582-3p, hsa-miR-5588-5p, hsa-miR-5706, hsa-miR-574-5p, hsa-miR-586, hsa-miR-605-3p, hsa-miR-6086,
hsa-miR-6088, hsa-miR-6124, hsa-miR-6126, hsa-miR-6128, hsa-miR-615-5p, hsa-miR-644a, hsa-miR-6499-3p, hsa-miR-6516-5p, hsa-miR-658, hsa-miR-670-3p, hsa-miR-6715b-5p, hsa-miR-6735-5p, hsa-miR-6753-5p, hsa-miR-6768-5p, hsa-miR-6791-5p, hsa-miR-6807-5p, hsa-miR-6825-5p, hsa-miR-6858-3p, hsa-miR-6858-5p, hsa-miR-6867-5p, hsa-miR-6879-5p, hsa-miR-6890-5p, hsa-miR-7-1-3p, hsa-miR-7-5p, hsa-miR-7113-3p,
hsa-miR-769-5p, hsa-miR-7704, hsa-miR-7843-3p, hsa-miR-7843-5p, hsa-miR-7855-5p, hsa-miR-8055, hsa-miR-8073, hsa-miR-8485, hsa-miR-875-3p, hsa-miR-877-3p, hsa-miR-9-3p, hsa-miR-93-3p, hsa-miR-93-5p, hsa-miR-98-5p
